# BACE2

Organism: Homo sapiens
Source: Enrichr library BioPlex 2017
Set type: proteins that physically interact with the named protein or belong to its complex
Resource: http://bioplex.hms.harvard.edu/

Genes (13):
- CDC50A (cell division cycle 50 P4-ATPase accessory subunit A)
- ARSG (arylsulfatase G)
- MPPE1 (metallophosphoesterase 1)
- CLEC2D (C-type lectin domain family 2 member D)
- TCTN2 (tectonic family member 2)
- HLA-E (major histocompatibility complex, class I, E)
- ST8SIA4 (ST8 alpha-N-acetyl-neuraminide alpha-2,8-sialyltransferase 4)
- CHST6 (carbohydrate sulfotransferase 6)
- TMPRSS11B (transmembrane serine protease 11B)
- CD1E (CD1e molecule)
- ADGRE5 (adhesion G protein-coupled receptor E5)
- IFNE (interferon epsilon)
- ATP1B3 (ATPase Na+/K+ transporting subunit beta 3)
